hsa-miR-4255
Homo sapiens, Harmonizome dataset TargetScan Predicted Conserved microRNA Targets

Link: http://www.targetscan.org/cgi-bin/targetscan/vert_70/targetscan.cgi?mirg=hsa-miR-4255
Set type: microRNA
Association: target gene-microRNA associations predicted using conserved miRNA seed sequences
Measurement: association by computational motif search

Genes (411):
TRIP11, C6orf62, XPO1, NFASC, NGRN, FRS2, MYLK, FOXM1, C2CD2, TSEN34, CANX, CTNNB1, SNX2, VPS52, CCDC141, MAP4K3, MGAT4A, TLCD4, SPPL3, CDC14A, PAM, ASPH, ZNF217, CDC7, PSME4,
ADAMTS1, KLF9, INPP5A, RHOQ, SH2B3, PDZD2, TAOK1, TIMM8B, TFG, VCL, SMAD5, FOXO3, FOSL1, IER3, RABEP1, PALM2AKAP2, ELF2, PLEC, GRIA1, BOD1L1, MFSD2A, BRD1, NABP1, SAMD4B, LRRC4,
TAF5L, DENND2C, ZIC5, ITGA5, SAMD12, CAPN6, RNF111, PIK3CG, APLN, KLF3, ECM1, KLC2, DIS3, SLC19A2, UBL3, FGD6, SPATS2, KLHL3, SRSF6, ELAVL3, CEP170, WWTR1, SLITRK4, GNB4, DEDD,
MAP3K11, C1GALT1, MEF2C, ZNF281, PPP1R16B, HMGN2, IRF2BPL, RARG, HILPDA, HMBOX1, ELK3, FAM117B, GOLGA1, C11orf96, PAK4, ANGPT2, YWHAB, TXLNG, SNAP23, COPS2, STK35, FYB1, CAPRIN1, RIC8B, SELENOI,
TSTD2, PRICKLE2, MEX3B, PDE8A, HOXA9, MRPS25, KMT5A, ADCY1, GPRC5B, TGFBR2, SAMD8, CCNJ, ARID3A, CASK, UNC5C, PANK1, KIF5C, GTF3C2, GNAI2, PLA2G4A, KDM7A, VGLL4, ROCK1, TSC22D3, PCNX3,
CDC27, KCTD12, OCLN, RAB11FIP1, TMEM242, GAREM1, YAF2, SP2, DVL1, SHROOM3, POLI, ANLN, CTBP2, TAB2, FYCO1, CMTM4, TNRC6C, SIX4, MEF2A, IDH1, R3HDM2, SULF1, ZNF704, ADGRD1, BAHCC1,
MATN2, FOXR2, ZSWIM5, CNN3, RNF103-CHMP3, NCKAP1, CHMP3, ATP2B2, SIAH1, TRA2B, ECT2, SKIDA1, PGM3, CDKN1B, SRRM1, FUBP3, MAGI1, HSBP1, NLGN3, TLK2, TNFAIP1, RBMS2, LNPK, NAB1, MYO1C,
NECAP1, TWF1, RGL2, MTFR1, IFNGR2, TASOR2, UBTD2, SBDS, ZNF513, FLVCR1, TMEM65, ATP2A2, SLC39A10, PACSIN2, ARL3, NLK, YTHDF3, ZFYVE16, STK24, LPAR1, HIF1A, ELMOD1, WIPI2, ACSL1, PDGFA,
ASH1L, RIC3, ZFYVE9, GARRE1, SETD1B, MPRIP, DNAJC25-GNG10, SLC17A5, GNG10, RELL1, RNF19A, SACK1D, NOVA1, SLC11A2, EHF, GSE1, ANKRD40, WASL, ESRRA, TNFRSF11B, BAZ1A, SIK2, ARK2N, SLC12A9, DYNC1H1,
OSBPL3, RAB2A, EIF4A1, YES1, ARHGAP5, ARID5B, BNC2, DNAAF9, PURB, PACS2, COL4A1, ADAMTS6, KCTD3, BRWD1, ANK3, HDLBP, KLHL15, SPAG9, ITGA4, FAM114A1, TCF20, FAM177A1, CPEB4, CTLA4, HGS,
CHURC1-FNTB, ETV6, FNTB, MTCH1, ACVR2A, CCDC6, USP31, DRAM1, ACSL4, NFE2L1, RRAGA, KIF5B, ATP2B1, PCYT1A, PLPP3, CPEB2, SOS1, VAMP3, ZNF687, EDEM3, ATRN, THBD, ANKRD11, GET1, NAV3,
MYEF2, KDM6A, RALGPS2, ELAVL1, ATF7, LRRC32, TRIM9, FBXO11, SLC25A25, RLIM, KMT2A, CLTC, GFI1, CTNND1, ERC1, TRIB1, ZNF532, ZNF831, ZNF644, SNX24, MGAT4B, CRTC1, ZNF518A, MARCKS, DAG1,
TMEM200B, GPR88, EGR2, SH3GLB1, SAMD4A, TBC1D30, BEND3, MTMR4, TNFRSF12A, E2F7, SLC1A3, ARF4, SH3GL1, RAB40C, SIX5, FXR1, COPG1, RICTOR, BOD1, CELF1, RAPH1, UTY, PRR14L, SMAD4, MYO10,
PHLDB1, FAM222B, SOX6, SPRED2, TMEM115, PPARD, IGDCC4, MDFI, SLC36A1, SETBP1, JMY, FOXO4, MLEC, ATG16L1, ITPK1, GNG12, TSTD3P, TGIF2, EVI5, IPO9, RC3H1, AFF4, TGFBR1, MR1, EPB41L1,
CLIC4, TMTC3, ZMIZ2, MARK2, FIZ1, UBE2W, SNX13, HNRNPU, LIN7C, NSD2, CALN1, ITGB8, SP3, IQGAP1, LARP4, NUFIP2, ZBTB41, ANTXR1, TP53INP2, NAB2, MAML1, CCND1, ARHGAP35, ZNF516, MAPK1,
DSTYK, RAB14, TFDP2, CREB1, DAPP1, ZNF507, ADCY9, SLC23A2, PLCL1, RAP1GAP2, RBFOX2, ZDHHC9, PRRC2B, CUX1, MCTS1, TTBK1, SPRED1, KLHDC10, DYNC1LI2, LPP, ZCCHC14, CRTC3, BTBD7, CLYBL, HIC2,
CHIC1, TCF4, ENAH, LAMC1, ZNF275, POU2F1, TOR1AIP2, MTF1, PIK3C2A, IGF1R, ABL2
